adiponectin binding
Canis lupus familiaris, Gene Ontology annotations

Binding to adiponectin, a protein hormone produced by adipose tissue that modulates a number of metabolic processes, including glucose regulation and fatty acid catabolism.

Identifier: GO:0055100
Parent terms: is a protein binding; is a hormone binding
Aspect: molecular function
Evidence codes: IEA electronic annotation

Genes annotated directly (2):
- ADIPOR2 (adiponectin receptor 2): enables, IEA
- CDH13 (cadherin 13): enables, IEA
